Organism: Homo sapiens
Source: Enrichr library Virus-Host PPI P-HIPSTer 2020
Set type: human proteins that interact, or are predicted to interact, with a virus or viral protein
Resource: http://phipster.org/

Genes (55):
FLNA, NFKB1, B2M, GRB2, ENO1, SRC, LILRB2, BRCA1, IGSF8, YWHAQ, TERF2, ERBB3, ATM, ITGA4, VCAM1, SUMO2, ARHGEF4, MSN, NPM1, KIR3DS1, TERF1, YWHAG, BAG3, RELA, STAT1,
HLA-A, TRIM21, LILRB1, SQSTM1, EGFR, FN1, STAT3, SUMO1, APP, CD8A, LGALS1, SFN, TARS1, PSMB6, CDK2, EP300, EZR, CTNNB1, YWHAZ, GRK2, YWHAB, UBC, PFAS, YWHAH, YWHAE,
PIK3R1, AP2A1, THBS1, UBD, ERBB2

Gene list: Norovirus Hu/GII.4/HS292/2012/USA capsid protein VP1 (gene: VP1)
